Organism: Homo sapiens
Source: Harmonizome dataset GeneRIF Biological Term Annotations
Set type: biological term
Association: gene-biological term associations from literature-supported statements describing functions of genes
Measurement: association by literature curation

Genes (513):
ABCA1, ABCB1, ABCD1, ABCG1, ABCG5, ABCG8, ACE, ACE2, ACTA2, ADAM10, ADAM15, ADAM17, ADAM33, ADAM8, ADAM9, ADAMTS13, ADAMTS4, ADAMTS5, ADIPOQ, ADIPOR1, ADIPOR2, ADM, ADRB2, ADRB3, ADTRP,
AGER, AGT, AGTR1, AGTR2, AGXT2, AHR, AHSG, AKR1B1, AKR1B10, AKT1, ALB, ALDH2, ALOX15, ALOX5, ALOX5AP, ANGPT2, ANGPTL2, ANGPTL4, ANXA5, AOC3, APCS, APH1B, APLN, APOA1, APOA2,
APOA4, APOA5, APOB, APOBR, APOC1, APOC3, APOE, APOH, AQP9, AR, ARG2, B2M, BDNF, BGLAP, BMP4, BRAP, BRCA1, BRINP3, BSG, C1QC, C1QTNF1, C1QTNF3, C3, C5, CA12,
CA2, CACNA1C, CAMP, CAPG, CAPN10, CASP3, CAT, CCL11, CCL2, CCL23, CCL5, CCR2, CCR5, CCR6, CD14, CD163, CD28, CD34, CD36, CD4, CD40, CD40LG, CD44, CD59, CD86,
CDH1, CDH13, CDH5, CDK5, CDKN1B, CDKN1C, CDKN2A, CDKN2B, CETP, CFH, CHI3L1, CHIT1, CLEC7A, CNR1, COMT, CP, CPB2, CPE, CPT1A, CREB3, CRP, CSF1, CST3, CTNNB1, CTSB,
CTSC, CTSL, CTSS, CX3CL1, CX3CR1, CXCL1, CXCL12, CXCL13, CXCL16, CXCL5, CXCR2, CXCR3, CXCR4, CXCR5, CXCR6, CYBA, CYBB, CYP11B2, CYP19A1, CYP26B1, CYP27A1, CYP2C19, CYP2C9, CYSLTR1, DDAH2,
DHCR7, DKK1, DPP4, ECE1, EDN1, EDNRB, EGF, ELANE, ELAVL1, ELN, ENO1, EPHX2, ESAM, ESR1, ESR2, ETS2, F11R, F12, F2, F3, F5, F7, F8, FABP3, FABP4,
FABP5, FASLG, FCGR2A, FCGR3A, FGF21, FGF23, FLT1, FN1, FOLR2, FOXO3, FOXP3, FPR1, FPR2, GAS6, GATA2, GCG, GCLC, GDF15, GGT1, GHRL, GHSR, GJA1, GJA4, GNB3, GNMT,
GPT, GREM1, GRN, GSTM1, GSTO1, GSTP1, GSTT1, H6PD, HABP2, HAMP, HAS2, HAVCR2, HBA1, HBEGF, HCAR2, HDAC5, HDAC9, HGF, HIF1A, HMGCR, HMOX1, HNF1A, HNRNPC, HP, HPBP,
HPDL, HPSE, HSPA4, HSPB1, HSPD1, HSPG2, ICAM1, ICOS, IGF1, IGF1R, IGFALS, IGFBP1, IGFBP3, IKBKB, IL10, IL17A, IL18, IL1A, IL1B, IL1RN, IL20, IL27, IL2RA, IL32, IL6,
IL6R, IL6ST, IL7R, ILK, INS, IRS1, IRS2, ITGA2, ITGAV, ITGB2, ITGB3, ITGB5, ITLN1, JAK2, JAM3, JUN, KDR, KERA, KL, KLF2, KLF4, KLRK1, LCAT, LCN2, LDB2,
LDLR, LEP, LEPR, LGALS1, LGALS2, LIPC, LIPG, LMNA, LPA, LPL, LRP1, LRP6, LTA, LTA4H, LTBR, LTC4S, MAPK1, MAPK7, MBL2, MCAM, MERTK, MGP, MIF, MIR130A, MIR146A,
MIR150, MIR152, MIR155, MIR21, MIR210, MIR221, MIR27B, MIR33A, MIRLET7B, MIRLET7G, MMP1, MMP12, MMP14, MMP2, MMP3, MMP7, MMP8, MMP9, MNDA, MPO, MT-TL1, MTHFR, MTOR, MTTP, NAMPT,
NAT2, NAXE, NCEH1, NCF1, NFATC2, NFE2L2, NFKB1, NGB, NGF, NLRP3, NOD2, NOS1AP, NOS3, NOX1, NPC1, NPPA, NPPB, NPY, NR1D1, NR1H3, NR1I2, NR3C2, NR4A1, NR4A2, NR4A3,
NRG1, NTN1, OGN, OLR1, OSBPL8, OSM, P2RY12, P2RY2, PALLD, PAPPA, PCMT1, PCSK9, PDE1A, PDE4D, PDGFB, PDGFC, PDGFD, PDPN, PECAM1, PEPD, PF4, PGF, PGLYRP1, PLA2G10, PLA2G2A,
PLA2G3, PLA2G7, PLAT, PLAU, PLAUR, PLIN2, PLTP, PNPLA3, PON1, PON2, PPARA, PPARG, PPARGC1A, PPIA, PPP1R12A, PRKCZ, PROC, PROM1, PSMA6, PTGDS, PTGES, PTGS2, PTH, PTPN22, PTX3,
QSOX1, RARRES2, RBP4, RETN, RETNLB, RGS5, RHOA, RNASE3, ROCK1, RORA, RSAD2, RTN3, RTN4, RYR3, S100A12, S100A8, S100A9, SAA1, SAMD9, SCARB1, SCARB2, SCD, SELE, SELENOP, SELENOS,
SELL, SELP, SELPLG, SERPINA1, SERPINA12, SERPIND1, SERPINE1, SERPINF1, SHBG, SIRT1, SLC5A7, SLC6A4, SLC9A1, SMAD1, SMAD5, SOCS1, SOCS3, SOD1, SOD2, SOX18, SPP1, SRC, SREBF1, SREBF2, ST8SIA1,
STAT1, STAT3, SVEP1, SYK, TERT, TFPI, TGFB1, TGFBI, THBD, THBS2, TIMP1, TIMP3, TLR2, TLR4, TLR7, TNC, TNF, TNFAIP3, TNFRSF11B, TNFRSF12A, TNFRSF14, TNFRSF1A, TNFRSF25, TNFSF10, TNFSF11,
TNFSF12, TNFSF15, TNFSF4, TNNT2, TOR2A, TP53, TP53COR1, TPSAB1, TRA, TRAF2, TRB, TREM1, TRIB3, TSPO, TUBB4A, TXN, TYRO3, UCP1, UCP2, UNC5B, USF1, UTS2, UTS2B, UTS2R, VCAM1,
VCL, VDR, VEGFA, VEGFC, VIM, VKORC1, VWF, WNT5A, XBP1, XDH, YWHAZ, ZC3HC1, ZNF202

Gene list: atherosclerosis
A thickening and loss of elasticity of the walls of ARTERIES that occurs with formation of ATHEROSCLEROTIC PLAQUES within the ARTERIAL INTIMA. (Experimental Factor Ontology, EFO_0003914)
